SYT13 (Homo sapiens): relations recorded in curated interaction databases

SYT13 interacts with FEM1B (BioGRID) [PMID 33961781]; NCL (IntAct/BioGRID) [PMID 30021884]; NRXN1 (BioGRID/HPRD) [PMID 11171101]; ZDHHC6 (BioGRID) [PMID 33961781].